# RP11-135L13.4

Organism: Homo sapiens
Source: miEAA, NPInter precursor

microRNAs (1):
- hsa-mir-30c-1
